Organism: Homo sapiens
Source: Harmonizome
Gene-disease associations curated from genetic association studies

## inflammation; lung neoplasms; neoplasm of lung ; postoperative complications
disease cluster belonging to disease group cancer (Genetic Association Database)
Genes: IL6, TNF

## adenoma; adenoma, oxyphilic; carcinoma, papillary; carcinoma, papillary, follicular; papillary and follicular adenocarcinoma; thyroid neoplasm; thyroid neoplasms
disease cluster belonging to disease group cancer (Genetic Association Database)
Genes: GNB3

## exanthema; hiv infections
disease cluster belonging to disease group infection (Genetic Association Database)
Genes: HLA-A, HLA-B, HLA-C, HLA-DPB1, HLA-DQB1, HLA-DRB1

## juvenile dermatomyositis
Genes: HLA-DQA1

## arrhythmias, cardiac; cardiomyopathy, dilated; death, sudden, cardiac;
disease cluster belonging to disease group cardiovascular (Genetic Association Database)
Genes: HRC

## critical illness; sepsis; systemic infection; systemic inflam response synd; systemic inflammatory response syndrome
disease cluster belonging to disease group immune (Genetic Association Database)
Genes: MEFV

## diabetes mellitus type ii; diabetes mellitus, type 2; diabetic nephropathies; diabetic nephropathy; diabetic retinopathy
disease cluster belonging to disease group metabolic (Genetic Association Database)
Genes: HFE, TGFB1

## haloperidol, plasma
disease cluster belonging to disease group pharmacogenomic (Genetic Association Database)
Genes: CYP2C9, CYP2D6

## esophageal and gastric varices; gastrointestinal hemorrhage; liver cirrhosis; postoperative complications; venous thrombosis
disease cluster belonging to disease group unknown (Genetic Association Database)
Genes: F2, F5, MTHFR

## carotid artery diseases; inflammation
disease cluster belonging to disease group cardiovascular (Genetic Association Database)
Genes: IL6

## folic acid in plasma and red blood cell folate
disease cluster belonging to disease group metabolic (Genetic Association Database)
Genes: DHFR

## fasting insulin levels
disease cluster belonging to disease group other (Genetic Association Database)
Genes: LPL

## sinus thrombosis, intracranial; thrombophilia
disease cluster belonging to disease group unknown (Genetic Association Database)
Genes: F2, F5

## nevoid basal cell carcinoma syndrome associated
disease cluster belonging to disease group cancer (Genetic Association Database)
Genes: PTCH1

## bacterial infections
Genes: CARD8

## ichthyosis vulgaris
OMIM mapping confirmed by DO. [SN]. (Human Disease Ontology, DOID_1702)
Genes: FLG

## leukemia, myelogenous, chronic, bcr-abl positive; recurrence
disease cluster belonging to disease group cancer (Genetic Association Database)
Genes: MTHFR

## chromosome inversion; hemochromatosis; inversion, chromosome; iron overload; thalassemia
disease cluster belonging to disease group unknown (Genetic Association Database)
Genes: HFE

## antithrombin iii deficiency; coronary thrombosis; myocardial infarction
disease cluster belonging to disease group cardiovascular (Genetic Association Database)
Genes: SERPINC1

## cell transformation, neoplastic; colorectal neoplasms; microsatellite instability
disease cluster belonging to disease group cancer (Genetic Association Database)
Genes: PTPN21, PTPN5, PTPRS

## h. pylori infection; stomach cancer
disease cluster belonging to disease group cancer (Genetic Association Database)
Genes: FUT3, IL1R1

## learning disorders; memory disorders; mental retardation
disease cluster belonging to disease group other (Genetic Association Database)
Genes: SYNGAP1

## diabetic neuropathies;
Genes: TNFRSF11B

## coronary artery disease; coronary restenosis
disease cluster belonging to disease group cardiovascular (Genetic Association Database)
Genes: ACE

## gastric cardia adenocarcinoma and esophageal squamous cell carcinoma
disease cluster belonging to disease group cancer (Genetic Association Database)
Genes: MMP12, MMP13, MMP2

## obesity; pre-eclampsia
disease cluster belonging to disease group metabolic (Genetic Association Database)
Genes: LIPC

## ischaemic stroke
disease cluster belonging to disease group neurological (Genetic Association Database)
Genes: IL1B

## breast neoplasms; carcinoma, intraductal, noninfiltrating; hot flashes; neoplasm invasiveness; neovascularization, pathologic
disease cluster belonging to disease group cancer (Genetic Association Database)
Genes: HIF1A, KDR, NOS3, NRP1, NRP2, VEGFA

## laryngeal neoplasm; laryngeal neoplasms; mouth neoplasms; pharyngeal neoplasms
disease cluster belonging to disease group cancer (Genetic Association Database)
Genes: MTHFR

## cardiovascular diseases; coronary artery disease; hyperlipidemia, familial combined; mixed hyperlipidemia
disease cluster belonging to disease group cardiovascular (Genetic Association Database)
Genes: USF1


Collection: GAD Gene-Disease Associations
